Organism: Homo sapiens
Source: Harmonizome dataset HMDB Metabolites of Enzymes
Set type: metabolite
Association: protein-metabolite associations by manual literature curation
Measurement: association by literature curation

Genes (77):
ABCB4 APOA5 ARFGAP1 ATP10A ATP10B ATP10D ATP11A ATP11B ATP11C ATP8A1 ATP8A2 ATP8B1 ATP8B2 ATP8B3 ATP8B4 ATP9A BDH1 CEPT1 CHKA CHPT1 CLC LCAT LPCAT1 LPCAT2 LPCAT3
LRAT LYPLA1 LYPLA2 MOGAT2 PCTP PCYT1A PCYT1B PEBP1 PEBP4 PEMT PITPNA PITPNB PITPNM1 PITPNM2 PITPNM3 PLA2G10 PLA2G12A PLA2G12B PLA2G15 PLA2G1B PLA2G2A PLA2G2C PLA2G2D PLA2G2E PLA2G2F
PLA2G3 PLA2G4A PLA2G4B PLA2G4C PLA2G4D PLA2G4E PLA2G4F PLA2G5 PLA2G6 PLB1 PLCD3 PLD1 PLD2 PLD3 PLD4 PLD6 PLSCR1 PLSCR2 PLSCR3 PLSCR4 PLSCR5 PLTP PNPLA6 PTDSS1 SCGB1A1
SGMS1 SGMS2

Set: PC(20:3(5Z,8Z,11Z)/20:4(8Z,11Z,14Z,17Z))
Link: http://www.hmdb.ca/metabolites/HMDB08379
